Organism: Mus musculus
Source: Mouse Genome Informatics, Mammalian Phenotype annotations of single-gene genotypes

Genes whose perturbation gives this phenotype (6):
- Egfr (epidermal growth factor receptor): Egfr<wa2>/Egfr<Wa5> PMID:15366372
- Frem1 (Fras1 related extracellular matrix protein 1): Frem1<bat>/Frem1<+> PMID:21931569
- Gtf2ird1 (general transcription factor II I repeat domain-containing 1): Gtf2ird1<Tg(Alb1-Myc)166.8Sst>/Gtf2ird1<Tg(Alb1-Myc)166.8Sst> PMID:16293761
- Hbs1l (Hbs1-like (S. cerevisiae)): Hbs1l<tm1a(KOMP)Wtsi>/Hbs1l<tm1a(KOMP)Wtsi> PMID:30707697
- malf: malf/malf
- Satb2 (special AT-rich sequence binding protein 2): Satb2<tm1(cre)Vit>/Satb2<+> PMID:16960803

Phenotype: asymmetric snout
presence of a snout that lacks mirrored identity on either side of the median plane
Identifier: MP:0008862
Synonyms: snout asymmetry
Parent terms: is a abnormal snout morphology
